Disease: Indeterminate dendritic cell tumor
Species: Homo sapiens
Database: DisGeNET, all sources
UMLS: C2825741
Class: Neoplastic Process

Score below 0.1, mostly text-mined (7):
CD1A, CD207, ETV3, S100A1, S100B, CD68, F13A1
